Glomerulonephritis
Homo sapiens, Comparative Toxicogenomics Database

Identifier: MESH:D005921

Marker or mechanism genes (29):
- ADM (adrenomedullin): PMID 15063164, 15680492
- AGT (angiotensinogen): PMID 11459117
- ALB (albumin): PMID 17161813, 17464766, 18462998, 19524415, 3160244
- CCL1 (C-C motif chemokine ligand 1): PMID 10385480
- CCL2 (C-C motif chemokine ligand 2): PMID 10385480
- CCL3 (C-C motif chemokine ligand 3): PMID 10385480
- CCL4 (C-C motif chemokine ligand 4): PMID 10385480
- CCL5 (C-C motif chemokine ligand 5): PMID 10385480
- CCL7 (C-C motif chemokine ligand 7): PMID 10385480
- CFD (complement factor D): PMID 14675043
- CXCL8 (C-X-C motif chemokine ligand 8): PMID 10910440, 9403216
- CXCR3 (C-X-C motif chemokine receptor 3): PMID 12517959
- DES (desmin): PMID 20962747
- ESR1 (estrogen receptor 1): PMID 20962747
- FAS (Fas cell surface death receptor): PMID 21880982, 36999444
- IFNG (interferon gamma): PMID 1825860
- IL10 (interleukin 10): PMID 10910440
- IL1B (interleukin 1 beta): PMID 10910440, 9403216
- IL2 (interleukin 2): PMID 10910440, 9403216
- IL2RA (interleukin 2 receptor subunit alpha): PMID 10910440
- IL6 (interleukin 6): PMID 9403216
- JUND (JunD proto-oncogene, AP-1 transcription factor subunit): PMID 18443593
- MIR100 (microRNA 100): PMID 25758243
- MIR10B (microRNA 10b): PMID 25758243
- NGF (nerve growth factor): PMID 24244623
- NPHS1 (NPHS1 adhesion molecule, nephrin): PMID 11337370, 20962747
- POMC (proopiomelanocortin): PMID 4368615, 6300362
- TNF (tumor necrosis factor): PMID 10910440, 9403216
- WT1 (WT1 transcription factor): PMID 20962747

Therapeutic target genes (2):
- IL18 (interleukin 18): PMID 18462998
- PPARG (peroxisome proliferator activated receptor gamma): PMID 11318962
